Organism: Rattus norvegicus
Source: miEAA, GO Annotations indirect mature

microRNAs (2):
- rno-miR-181a-5p
- rno-miR-218a-5p

microRNA set: peptide histaminyltransferase activity (GO:0120299)
